# negative regulation of heart contraction

Organism: Homo sapiens
Source: miEAA, miRPathDB GO Biological process mature

microRNAs (2):
hsa-miR-18a-5p hsa-miR-127-3p
